Organism: Homo sapiens
Source: Harmonizome dataset Reactome Pathways 2014
Set type: pathway

Genes (21):
- CSNK2A1 (casein kinase 2 alpha 1)
- CSNK2A2 (casein kinase 2 alpha 2)
- CSNK2B (casein kinase 2 beta)
- EGFR (epidermal growth factor receptor)
- FGFR1 (fibroblast growth factor receptor 1)
- ITGA2B (integrin subunit alpha 2b)
- ITGA5 (integrin subunit alpha 5)
- ITGA9 (integrin subunit alpha 9)
- ITGAV (integrin subunit alpha V)
- ITGB1 (integrin subunit beta 1)
- ITGB3 (integrin subunit beta 3)
- L1CAM (L1 cell adhesion molecule)
- MAP2K1 (mitogen-activated protein kinase kinase 1)
- MAP2K2 (mitogen-activated protein kinase kinase 2)
- MAPK1 (mitogen-activated protein kinase 1)
- MAPK3 (mitogen-activated protein kinase 3)
- NCAM1 (neural cell adhesion molecule 1)
- NRP1 (neuropilin 1)
- PAK1 (p21 (RAC1) activated kinase 1)
- RAC1 (Rac family small GTPase 1)
- VAV2 (vav guanine nucleotide exchange factor 2)

Set: Signal transduction by L1
Link: http://www.reactome.org/PathwayBrowser/#/R-HSA-445144
